Phenotype: L1 L2 molt defect
Species: Caenorhabditis elegans
Database: WormBase phenotype annotations
Description: Animals exhibit defects in the process of shedding, part or all of its cuticle, during cuticle replacement that punctuates L1 to L2 transition.
Identifier: WBPhenotype:0000755
Parent terms: is a molt defect

Genes whose perturbation gives this phenotype (4):
- cki-1 (Cyclin-dependent kinase inhibitor 1): (RNAi) WBPaper00003201
- let-54: (allele) WBPaper00000592
- nhr-25 (Nuclear hormone receptor family member nhr-25): (RNAi) WBPaper00040467
- xrn-2 (5'-3' exoribonuclease 2 homolog): (allele) WBPaper00044731
